# folic acid catabolic process

Organism: Dictyostelium discoideum
Source: Gene Ontology annotations
Aspect: biological process
Evidence codes: IBA biological aspect of ancestor

The chemical reactions and pathways resulting in the breakdown of folic acid, pteroylglutamic acid.

Genes annotated directly (1):
- DDB_G0280767 (hypothetical protein): involved in, IBA

Identifier: GO:0046657
Synonyms: folate catabolic process; folate catabolism; folic acid breakdown; folic acid catabolism; folic acid degradation; vitamin B9 catabolic process
Parent terms: is a folic acid-containing compound catabolic process; is a water-soluble vitamin catabolic process; is a dicarboxylic acid catabolic process; is a folic acid metabolic process
